NHLH2 (nescient helix-loop-helix 2)
Homo sapiens, DoRothEA, low-confidence levels D and E

Confidence scale: A (highest, curated) to E (lowest, predicted from motifs or co-expression)

Confidence E, negative mode of regulation (1):
HES1

Confidence E, positive mode of regulation (134):
AMY1B PPP1R2C RPL10L SPINK5 C1orf94 ZYG11A PLA2G4E KRT33A GABRQ FETUB SALL3 RBBP8NL SDC1 CLDN8 SYT8 KRTAP3-2 PMCH NKX2-2 NMU DSG3 RAPGEFL1 PAX3 MYCL PAK6 UGT1A7
TFAP2A CYP2C18 NEUROD1 E2F7 LGALS7B DUOX1 TP63 SPRR2B SERPINB12 TMPRSS11F GABRA3 CD164L2 USH1G GGT6 KRT15 UNC93A NECTIN3 LY6D SACK1C CDC42BPG SPTBN2 SLC16A6 KRT5 ESPN TMPRSS11D
PGLYRP4 CWH43 RAB38 WNT7B SPZ1 TOP2A NCCRP1 ATP6V0A4 LGALS7 ANXA8 CLPSL1 CST9L KRT78 HS3ST6 SEMA3F RNF223 SH3RF2 FERMT1 UCN2 SUSD4 HOXD13 RHOV BNIPL FGFR3 SLC52A1
PLA2G3 PADI3 PCDH7 SERPINB11 TP53AIP1 GPX2 ABTB3 COL6A5 S100A16 MMD2 TMEM40 COL7A1 BARX2 ANXA8L1 NECTIN1 KLK8 PDCL2 OTX2 SHD FAT2 GSTA3 DUOXA1 NTF4 ADGB FAM25A
ASCL1 SIX6 MROH2A PLEKHN1 TMEM196 ALDH3B2 ARHGAP36 KRT32 CAPZA3 PGLYRP3 MAOA DSC3 VSNL1 PTPN3 SLC22A15 IGFL1 SOX15 FXYD3 RAB25 UNCX TRIM29 DAPL1 CKMT1B ALDH3A1 SELENOI
SOX21 CRH UNC5B PLCZ1 IL36G GPR15LG RAET1L DMKN OTOP3
